Gene list: GOBP_PEPTIDE_CROSS_LINKING
Species: Mus musculus
Database: MSigDB 2026.2.Mm, GO biological process
Description: peptide cross-linking
Exact source: GO:0018149

Members (21):
Col3a1, Ivl, Stfa3, Sprr1b, Cstdc5, Sprr1a, Csta3, Tgm3, Dsp, Csta2, Cstdc4, Evpl, Csta1, Stfa2l1, F13a1, Loricrin, Tgm2, Stfa1, Stfa2, Anxa1, Cstdc6
